Wnt protein secretion
Macaca mulatta, Gene Ontology annotations

The controlled release of a Wnt protein from a cell.

Identifier: GO:0061355
Parent terms: is a protein secretion; is a signal release
Aspect: biological process
Evidence codes: IBA biological aspect of ancestor; IEA electronic annotation

Genes annotated directly (2):
- PORCN (porcupine O-acyltransferase): involved in, IBA
- WLS (Wnt ligand secretion mediator): involved in, IEA; IBA
